D-glucose transmembrane transporter activity
Saccharomyces cerevisiae S288C, Gene Ontology annotations

Enables the transfer of the D-enantiomer of the hexose monosaccharide glucose from one side of a membrane to the other.

Identifier: GO:0055056
Parent terms: is a hexose transmembrane transporter activity
Aspect: molecular function
Evidence codes: IDA direct assay; IEA electronic annotation; IMP mutant phenotype; TAS traceable author statement

Genes annotated directly (16):
- HXT3 (hexose transporter HXT3): enables, IDA PMID:12702270; IEA
- HXT9 (hexose transporter HXT9): enables, IMP PMID:10618490; IEA
- HXT11 (hexose transporter HXT11): enables, IMP PMID:10618490; IEA
- HXT1 (hexose transporter HXT1): enables, TAS PMID:10618490; IEA
- HXT4 (hexose transporter HXT4): enables, IDA PMID:12702270; IEA
- HXT10 (hexose transporter HXT10): enables, IMP PMID:10618490; IEA
- HXT7 (hexose transporter HXT7): enables, IDA PMID:12702270; IMP PMID:20525688; IEA
- HXT13 (hexose transporter HXT13): enables, IMP PMID:10618490; IEA
- HXT5 (hexose transporter HXT5): enables, IMP PMID:10618490; IDA PMID:12702270; IMP PMID:20854260; IEA
- HXT2 (hexose transporter HXT2): enables, IDA PMID:12702270; IEA
- HXT15 (hexose transporter HXT15): enables, IMP PMID:10618490; IEA
- HXT17 (hexose transporter HXT17): enables, IMP PMID:10618490; IEA
- HXT8 (hexose transporter HXT8): enables, IMP PMID:10618490; IEA
- HXT6 (hexose transporter HXT6): enables, IDA PMID:12702270; IEA
- GAL2 (galactose permease GAL2): enables, IDA PMID:12702270; IEA
- HXT16 (hexose transporter HXT16): enables, IMP PMID:10618490; IEA
